Organism: Rattus norvegicus
Source: Gene Ontology annotations
Aspect: biological process
Evidence codes: IEP expression pattern; ISO sequence orthology; ISS sequence or structural similarity

Genes annotated directly (2):
- Cyp1b1 (cytochrome P450, family 1, subfamily b, polypeptide 1): involved in, IEP PMID:8674863
- Klf9 (KLF transcription factor 9): involved in, ISS; ISO

GO term: cellular response to cortisol stimulus
Any process that results in a change in state or activity of a cell (in terms of movement, secretion, enzyme production, gene expression, etc.) as a result of a cortisol stimulus. Cortisol is the major natural glucocorticoid synthesized in the zona fasciculata of the adrenal cortex; it affects the metabolism of glucose, protein, and fats and has appreciable mineralocorticoid activity. It also regulates the immune system and affects many other functions.
Identifier: GO:0071387
Synonyms: cellular response to hydrocortisone stimulus
Parent terms: is a response to cortisol; is a cellular response to glucocorticoid stimulus; is a cellular response to alcohol; is a cellular response to ketone
